PMC10495745__F4
Homo sapiens, Harmonizome dataset PFOCR Pathway Figure Associations 2024

Activation of MAPK and TGF‐B‐SMAD signaling pathways in macrophages (Pathway Figure Optical Character Recognition, )

Study: PMC10495745
Link: https://pfocr.wikipathways.org/figures/PMC10495745__F4.html
Set type: pathway
Association: protein-pathway associations extracted from figures in published literature
Measurement: association by literature curation

Genes (11):
- ATF2 (activating transcription factor 2)
- EGF (epidermal growth factor)
- EGFR (epidermal growth factor receptor)
- GRB2 (growth factor receptor bound protein 2)
- RHOA (ras homolog family member A)
- SMAD2 (SMAD family member 2)
- SMAD3 (SMAD family member 3)
- SMAD4 (SMAD family member 4)
- SMAD7 (SMAD family member 7)
- SMURF2 (SMAD specific E3 ubiquitin protein ligase 2)
- TAB1 (TGF-beta activated kinase 1 (MAP3K7) binding protein 1)
